# familial gestational hyperthyroidism

Organism: Rattus norvegicus
Source: Rat Genome Database disease ontology annotations
Evidence codes: ISO sequence orthology

A hyperthyroidism that is characterized by promiscuous stimulation of the thyrotropin receptor by the excess chorionic gonadotropin and that has material basis in heterozygous mutation in the gene encoding the thyroid-stimulating hormone receptor (TSHR) on chromosome 14q31.

Genes annotated directly (1):
- Tshr (thyroid stimulating hormone receptor): ISO from CTD; ISO from OMIM

Identifier: DOID:0081102
Parent terms: is a autosomal dominant disease; is a hyperthyroidism; is a Pregnancy Complications
